decreased mitochondrial number
Mus musculus, Mouse Genome Informatics, Mammalian Phenotype annotations of single-gene genotypes

fewer than normal number of the cellular organelles responsible for energy production

Identifier: MP:0011629
Synonyms: decreased mitochondria number; reduced mitochondria number; reduced mitochondrial number
Parent terms: is a abnormal mitochondrial morphology

Genes whose perturbation gives this phenotype (15):
- Opa1 (OPA1, mitochondrial dynamin like GTPase): Opa1<tm1.1Geno>/Opa1<+> PMID:23250881
- Tbc1d21 (TBC1 domain family, member 21): Tbc1d21<tm1.1Yhln>/Tbc1d21<tm1.1Yhln> PMID:32976492
- Mff (mitochondrial fission factor): Mff<Gt(AZ0438)Wtsi>/Mff<Gt(AZ0438)Wtsi> PMID:33476744
- Lmod2 (leiomodin 2 (cardiac)): Lmod2<tm1(KOMP)Vlcg>/Lmod2<tm1(KOMP)Vlcg> PMID:26487682
- Gfer (growth factor, augmenter of liver regeneration): Gfer<tm1(KOMP)Mbp>/Gfer<+> PMID:25977511
- Tmem135 (transmembrane protein 135): Tmem135<fun025>/Tmem135<fun025> PMID:27863209
- Ido1 (indoleamine 2,3-dioxygenase 1): Ido1<tm1Alm>/Ido1<tm1Alm> PMID:30478397
- Bmi1 (Bmi1 proto-oncogene, polycomb ring finger): Bmi1<tm1Brn>/Bmi1<tm1Brn> PMID:30906217
- Stim1 (stromal interaction molecule 1): Stim1<tm3Ics>/Stim1<+> PMID:34359900
- Sesn2 (sestrin 2): Sesn2<Gt(RRJ141)Byg>/Sesn2<Gt(RRJ141)Byg> PMID:22958918
- Esrra (estrogen related receptor, alpha): Esrra<tm1Vgi>/Esrra<tm1Vgi> PMID:17229846
- Fbxl4 (F-box and leucine-rich repeat protein 4): Fbxl4<tm1.2Lrsn>/Fbxl4<tm1.2Lrsn> PMID:32525278
- Tlr2 (toll-like receptor 2): Tlr2<tm1Kir>/Tlr2<tm1Kir> PMID:15546996
- Cacna1s (calcium channel, voltage-dependent, L type, alpha 1S subunit): Cacna1s<tm1.1Arte>/Cacna1s<tm1.1Arte> PMID:26965373
- Lrrk2 (leucine-rich repeat kinase 2): Lrrk2<tm1.1Hlme>/Lrrk2<tm1.1Hlme> PMID:25836420
